regulation of protein kinase activity
Mus musculus, Gene Ontology annotations

Any process that modulates the frequency, rate or extent of protein kinase activity.

Identifier: GO:0045859
Parent terms: is a regulation of protein phosphorylation; is a regulation of kinase activity
Child terms with annotated genes: negative regulation of protein kinase activity (127); positive regulation of protein kinase activity (220); regulation of protein tyrosine kinase activity (30); regulation of protein serine/threonine kinase activity (176)
Aspect: biological process
Further genes annotated only to more specific terms: 344
Evidence codes: IDA direct assay; IGI genetic interaction; IMP mutant phenotype; ISO sequence orthology; ISS sequence or structural similarity

Genes annotated directly (13):
- Ankrd54 (ankyrin repeat domain 54): acts upstream of or within, IDA (regulates protein kinase activity) PMID:19064729
- Ccnyl1 (cyclin Y-like 1): acts upstream of or within, IDA (has input Cdk16) PMID:26305884
- Ect2 (epithelial cell transforming 2): involved in, ISS; ISO
- Epm2a (epilepsy, progressive myoclonic epilepsy, type 2 gene alpha): acts upstream of or within, IMP PMID:24914213
- Fgr (FGR proto-oncogene, Src family tyrosine kinase): involved in, IDA PMID:11672534
- Mtor (mechanistic target of rapamycin kinase): acts upstream of or within, IGI with Tsc1 PMID:15185396
- Nherf1 (NHERF family PDZ scaffold protein 1): involved in, IMP PMID:18190691
- Nhlrc1 (NHL repeat containing 1): acts upstream of or within, IMP PMID:24914213
- Smg8 (SMG8 nonsense mediated mRNA decay factor): involved in, ISS; ISO
- Tnfrsf4 (tumor necrosis factor receptor superfamily, member 4): acts upstream of or within, IMP PMID:14730361
- Trpt1 (tRNA phosphotransferase 1): acts upstream of or within, IMP PMID:18094117
- Tsc1 (TSC complex subunit 1): acts upstream of or within, IGI with Mtor PMID:15185396
- Wnk4 (WNK lysine deficient protein kinase 4): involved in, IMP PMID:29921588

Genes annotated directly: involved in, ISO (6):
- Firrm (FIGNL1 interacting regulator of recombination and mitosis)
- Prkar1a (protein kinase, cAMP dependent regulatory, type I, alpha)
- Prkar1b (protein kinase, cAMP dependent regulatory, type I beta)
- Prkar2a (protein kinase, cAMP dependent regulatory, type II alpha)
- Prkar2b (protein kinase, cAMP dependent regulatory, type II beta)
- Tspyl2 (TSPY-like 2)
